Set: Leukopenia
Species: Homo sapiens
Database: Harmonizome dataset DISEASES Text-mining Gene-Disease Association Evidence Scores 2025
Description: decrease in no. of leukocytes (Experimental Factor Ontology, EFO_0004233)
Set type: disease
Association: gene-disease associations from automated text-mining of biomedical literature
Measurement: association by text-mining

Genes (2267):
CSF3, CD4, CD8A, CRP, IL6, GPT, IFNG, IL2, TNF, CSF2, CD19, IL7, IL10, ALB, ACE2, IL1B, IFNA1, FCGR3B, FCGR3A, ERBB2, CXCL8, CD34, CD274, CXCL10, CD38,
PTPRC, IL17A, IL1A, IL15, CSF3R, UGT1A7, IL4, NCAM1, UGT1A1, CCL2, CD28, CTLA4, UGT1A8, CCL3, UGT1A4, CYP3A4, FOXP3, F2, UGT1A10, UGT1A6, F3, ELANE, NUDT15, IFNB1, CD27,
BTK, EGFR, FLT3, KIT, TP53, MTOR, GPT2, IL7R, TPMT, IL3, IFNA2, ITGAM, SELL, HAX1, BCL2, PDCD1, EPO, CKMT2, CKMT1B, CKM, CKB, MPO, IL18, PRF1, TGFB1,
CD52, PIK3CA, PIK3CD, CD69, AKT1, THPO, TMPRSS2, CCR7, STAT3, CD5, CDK4, CD33, JAK1, RAG1, CD40LG, PIK3CG, ACE, B3GAT1, SLC37A4, PIK3CB, JAK2, TNFSF13B, CD80, GZMB, ABL1,
IFNA17, IL2RA, CXCR4, TNFRSF8, TLR4, DPYD, ITGAX, CD40, CD86, HAVCR2, TNFRSF9, FASLG, CCL4, CD22, IFNA5, IFNA6, STAT1, IFNA21, IFNA4, IL5, IFNA10, IFNA7, PARP1, IFNA8, IFNA16,
IFNA14, IFNA13, JAK3, CCL5, RAG2, TLR7, KRAS, LOC102723407, BRAF, LCK, NFKB1, IL13, KDR, BCR, PIK3C2A, STAT5B, GFI1, SBDS, RUNX1, CXCL12, CD44, CD2, B2M, ALK, MYD88,
ICAM1, GATA2, KLRC1, CXCL9, IL3RA, ASXL1, IL9, TLR3, PSMA7, ESR1, ABCB1, TLR9, FUT4, ITGB2, CR2, G6PC3, PRTN3, PPIG, BCL2L1, WAS, FAS, TLR2, DOCK8, CD7, MME,
MYC, STAT5A, CASP3, S1PR1, ZAP70, ATM, CXCR3, INS, NPPB, HP, BRCA1, TYMS, LAG3, HLA-A, HDAC9, CXCL1, C3, SLAMF1, IL22, ANPEP, JAGN1, SYK, TRIM21, IL2RG, MCL1,
FCGR1A, CD247, IRF3, TYK2, IFNAR1, ASPG, CD276, TNFRSF4, KLRK1, ICOS, MPL, FLT3LG, TET2, FLT1, SRC, CCR5, IFIH1, NPM1, KITLG, KLK3, ATP4A, IDH1, ATP12A, TBX21, TACSTD2,
PTEN, ANXA5, AGT, HLA-B, MYOM2, ADA, FCGR2A, CD68, REN, FURIN, SLC35A2, LTF, PIK3C3, BCL6, CEACAM5, CXCR5, PDGFRB, NRAS, IDO1, CXCR2, UGT1A9, IL6R, CSF1, CD177, PGR,
PDCD1LG2, ITPA, CEL, CD79B, MATK, PECAM1, NLRP3, CD79A, VPS13B, ITGAE, EGF, SDC1, CDKN2A, SH2D3A, ABCG2, CCR6, BCL2L11, RET, ITGAL, CYP3A5, CYP2C19, VCAM1, SELP, LAMP1, MX1,
DNMT3A, IKZF1, S1PR5, CSF1R, CEP70, CCND1, ACTB, IDH2, BRCA2, ERVW-1, PXDN, CCRL2, PXDNL, TNFRSF1A, MGMT, BSG, HIF1A, IRF7, CYP2D6, CCR2, VWF, CASP1, PDGFRA, TNNI3, TFRC,
GAPDH, IL1R1, SRP54, CLEC7A, IL1RN, CD163, TNFRSF13B, TNFRSF13C, MMP9, FCGR2B, SPN, CYP1A2, CD47, TLR8, UGT2B7, CYP2C9, TIGIT, JUN, DPP4, CYCS, S1PR3, DHFR, DHFR2, CDK6, BAX,
CASP8, SRSF2, CEACAM8, CEBPA, CXCL2, CYP2C8, AOC3, HLA-DRB1, CD1D, ITK, LRBA, GIMAP5, MB, FGF7, IL11, STAT2, CALR, CAMP, TNFRSF17, SLCO1B1, SPHK2, SSB, PAX5, KLRD1, ARG1,
MDM2, CTSG, S1PR4, IL2RB, NCR1, SPI1, CD209, CD1C, SELE, IL33, SLAMF7, FOLH1, HMGB1, U2AF1, ABCC2, ITGA2B, GATA1, VPS45, CD24, CGAS, IGF1, MAPK3, KLRG1, POMC, ERV3-1,
ERVFRD-1, AFP, CCL7, CHEK1, HSP90AA1, HSP90AB1, CARD9, DCLRE1C, CRBN, IL17F, EZH2, MUC1, H3-3B, CYP19A1, UGT2B10, H3C12, H3-4, H3-5, USB1, FN1, H3C13, ITGA4, ACKR1, NHEJ1, THBD,
TYMP, ENTPD1, MET, ISG15, CXCL13, FGF2, UGT1A3, AP3B1, UGT2B15, DCK, CYBB, FLT4, UGT2A3, UGT2B28, DNTT, UGT2B11, UGT2A2, HGF, UGT1A5, CASP9, IL15RA, TOP1, CCL11, IRF4, SH2D3C,
ETV6, ERCC1, ADA2, UGT2B17, CD3E, PTPN11, LYN, AIRE, MBL2, TNFRSF18, SIGLEC1, WT1, CDA, SPHK1, CCL20, PMEL, CD70, UNC13D, CTRL, UGT2B4, PARP2, PLCG2, PTGS2, CTNNB1, ROS1,
PPP1CA, XIAP, IGF1R, GATA3, TNFSF10, SIRPA, LTA, AR, PRKDC, NTRK1, FGFR1, CD55, CARD11, ERBB3, HAMP, AK2, C5AR1, RAC2, S1PR2, CTSL, PF4, CCL19, CXCL11, VAV1, EOMES,
IDO2, BIRC5, IFNL3, NFKBIA, AURKA, GPRC5D, CP, CX3CR1, MAVS, LYST, NRP1, TNFRSF10A, IMPDH2, AAK1, NAALADL1, TBK1, SST, CXCR1, GNLY, ADAM17, CD48, AXL, FGF4, IFNAR2, CD59,
NT5E, TNFSF11, CHEK2, TEK, FGF3, IFNGR1, CAGE1, FGF6, MAGT1, PTMA, TRAF6, FGF20, FGF18, FGF16, FGF22, FOXN1, DNMT1, FGF10, FGF17, FGF5, TTC7A, STAT4, FGF8, RARA, FGF9,
CDK9, CTSB, BCL2L2, LIG4, NOD2, KLRC2, PMAIP1, STK4, STXBP2, GZMA, CDK2, TERT, IL17RA, IRAK4, SLCO1B3, IKZF3, NOTCH1, APOH, HLA-C, SOCS1, TLR1, CYP2B6, XPO1, IFNL1, CXCL5,
SOCS3, IRF8, DHODH, MTHFR, CLEC4M, SH2D1A, HTR2A, ABCC1, PLG, KNG1, SERPINE1, TG, CCL17, TLR5, ZRSR2, RAD51, STX11, NECTIN4, HPRT1, SGPL1, CCL21, CD1A, FCN1, IL12RB1, DNAJC21,
IFIT1, CD1B, SAMD9, MAP2K1, ERBB4, KMT2A, AGTR1, FCGRT, HLA-DQB1, ORM2, CTSS, AURKB, PALB2, IRF9, SERPINA1, NCR3, CCL8, CDK1, PGF, CDC42, KLRB1, ANGPT2, ARG2, CORO1A, CD1E,
ACKR2, THY1, MOG, STAT6, HLA-E, MSLN, PRDM1, PLK1, IRAK1, SLC29A1, CCL22, CTAG1B, PRSS57, WEE1, GFI1B, CLEC12A, LCN2, CEBPE, FANCA, TK2, PLAT, IRF1, ORM1, TRAF3, H2BC21,
RASGRP1, IKBKG, G6PD, EIF2AK2, NELFCD, RPS6KB1, CD46, CISH, ADAMTS13, DNAH8, SIRT1, REL, TOP1MT, SERPINC1, HSPA5, TPO, COL18A1, HSPA4, PIK3R1, ITIH4, FOXO1, ITGB3, CDKN1A, GSTP1, CCNL2,
NCF1, C4A, OAS1, TNFAIP3, HDAC1, CDH1, ABCC4, SAMD9L, CD226, AGTR2, AICDA, CD3D, RO60, PGM3, MRC1, CLEC6A, XRCC1, CD83, RPS19, CCR1, CD74, TTR, IL4R, SCARB1, FOLR1,
FOS, BTLA, GINS2, AVP, H6PD, HMOX1, LEP, SELPLG, PLCG1, IL10RA, SNRNP70, SAA1, PTX3, CLPB, TNFRSF10B, DDX41, DOCK2, CD244, PPARG, CRH, XDH, EIF2AK3, SAA2, SETBP1, CD58,
PPBP, GPX3, PROM1, EPCAM, IL21R, ANGPT1, NF1, HDAC2, MEFV, SCARB2, PADI4, TNFRSF25, CCR9, NR3C1, ERCC2, PF4V1, IL16, RAB27A, H2AX, IKBKB, GPX2, TGFA, GPX7, MMP2, DHX58,
FKBP1A, TNFSF9, BRD4, GPX5, GPX6, TP53BP1, ANKRD26, RPS14, DKC1, PNP, PRL, ATR, RIPK1, CD36, CD3G, NCR2, FOXO3, GSK3B, MASP2, STAG2, IRF5, TNFRSF1B, GPX8, LCP2, ENG,
TREM1, IL13RA2, HDAC6, RSAD2, VEGFD, IFNGR2, FYN, EIF4EBP1, S100A12, CXCR6, SPNS2, PCSK5, KCNN3, HLA-DQA1, VEGFC, CXCL16, TLR6, TNFSF4, RHOA, NCF4, BCL2A1, RUNX1T1, PTH, LGALS9, RELA,
CD200, EP300, NLRC4, MYB, PVR, MAF, CX3CL1, GYPA, TCHP, DIABLO, SPP1, FCER1G, VEGFB, TSLP, GP1BA, CYBA, LOC102723996, TIRAP, BCL10, GUSB, HLA-G, CD37, WIPF1, CHGA, IFITM3,
SRP72, IFI44L, NFE2L2, MBP, AIM2, SLC19A1, ENO2, CYP51A1, CLEC4C, NFKB2, BECN1, B3GAT2, PCSK7, BLNK, GSDMD, DDX53, FCRL5, MAGEA3, CR1, MLH1, TIA1, NCF2, KLF2, MFSD2B, AZU1,
MYSM1, CD81, CIITA, MECOM, MYCN, RAF1, ANXA1, LAMTOR2, FGFR2, PCNA, STUB1, TBCE, RELB, IL23R, ICAM3, CCR3, SLC28A3, CREBBP, XRCC6, LOX, RAD51C, RAD50, ATG5, RTEL1, SMARCAL1,
MMP8, BDNF, CFLAR, SERPING1, KDM1A, IFI27, FADD, TCF3, SLC2A1, IFNL2, HTR2C, CD63, HRAS, NOD1, SIRT6, CDKN1B, ASZ1, PTPN22, CYP2A6, CHUK, PSMB9, EPHA2, BPI, CDH5, MALT1,
IL6ST, GART, BCHE, STING1, INSM2, EDN1, IL10RB, TCL1A, PIGA, XRCC4, OSM, RORC, MT1E, EPOR, IFNLR1, LEF1, MAPK1, COLEC10, IL31, ICOSLG, AHR, MLLT3, RPL5, NUP98, FGFR3,
MIF, LBP, FANCC, CCND3, IL21, CALM3, C4B, ITGB1, FANCD2, NOS2, KMT2D, CDK7, RPL35A, CD6, MSH6, ANXA8, GNRH1, EIF6, TIMP1, MAOB, MDM4, IL18BP, AREG, NAAA, THBS1,
CYP27A1, IFIT3, TOP2A, GSTM1, PLEK, GCG, FGF13, KIR2DL1, XRCC5, CTSC, APOE, MADCAM1, RPL11, HLA-DQA2, CALML5, CYP17A1, GZMK, LY96, MSH2, IFITM1, TNFRSF11B, MYH11, RRM1, UNC93B1, CALML6,
CALML4, SLC39A6, RPTOR, DEFB4A, CALML3, RFXANK, CD160, LGALS9C, CLEC4E, NRL, GLB1, LGALS9B, TCF7, HMGCR, MS4A1, MPPE1, OAS2, NGF, EML4, CREB1, ATG7, KIR2DL3, H2AC18, ITGA2, TAC1,
LMO2, IGLL1, MYH14, HDAC3, MAOA, CCL25, NQO1, CARMIL2, PSTPIP1, NCOR2, PLEK2, CCNA2, GRB2, IFI44, SMAD4, F8, PDPN, AGER, MICB, BIRC3, CEACAM1, SYP, IFNE, H2AC20, INSR,
KEAP1, XBP1, TINF2, TSC2, HOXA9, ATRX, MMP3, CHIT1, HBB, LGALS3, RIPK3, PI3, LIF, HSPD1, UMPS, IKBKE, CST3, EWSR1, GINS1, ARID1A, SAMHD1, SH2B3, CFP, MVK, F7,
APAF1, ARRB2, ATP7A, HSPB3, CDKN2B, PPIA, C5, MSN, CADM1, C3AR1, STIM1, CBL, C1S, HCK, STK11, HLA-DRA, IFNK, TYR, LYZ, SENP8, SSTR2, MAPRE2, SLC47A1, IMPDH1, CCNB1,
TXN, CD99, IFIT2, TBX1, IL19, CDK12, CCNA1, MCM4, ELN, PMS2, FPR1, E2F1, SHH, DRD2, RABIF, EIF4E, IL18R1, NFATC1, DNMT3B, NKTR, ACP5, WDR18, MAPK8, CCR4, HDAC11,
MLKL, P2RY12, CD207, CD9, PRSS2, CEBPB, CCNE1, BACH2, NKG7, GAK, CYP2E1, MTR, NOS3, FOLR2, TNFRSF14, EGR1, CA9, SOX2, AMBP, CRLF2, ZBTB16, CASP10, RTL10, CREM, LTBR,
IL23A, NHP2, NAMPT, OAS3, CD8B, CALCR, FANCG, FCN3, XRCC3, CXCL3, GIMAP4, DICER1, ADORA2A, NOTCH2, PARP3, SLC44A2, XCL1, TYRP1, CBFB, RB1, APP, KAT2B, MX2, LTB, SMPD1,
LILRB1, POTEF, PHF6, ARRB1, PLAU, KIR3DL1, SLCO6A1, HRH2, PKM, IFI6, TCL1B, TACR1, IGF2, COMT, VIM, ALPI, CCL27, TSHR, TYROBP, IL25, LY75-CD302, IRAK3, LY75, PROCR, SLFN11,
BST2, HTR1A, TRADD, TOP2B, LAT, RHOH, ADIPOQ, WDR1, ALPP, CCND2, UBA1, BLK, ADM, TGFBR2, TNFSF12, IZUMO1R, PDGFB, KRT7, KCNH2, TFPI, OCLN, ICAM2, SPARC, CWC15, ORAI1,
RPS6, NR1I2, NOP10, AIF1, SMAD2, EBF1, NEFL, HBEGF, KRT5, EPAS1, NTRK3, IGLL5, DNAJC19, SMAD3, TRNT1, CAV1, CLDN18, KIF11, CSF2RA, PPM1D, PSMB8, NLRP1, PTK2, RNASEH2A, RPS26,
HAVCR1, RNASEL, SFTPD, TMC8, GTPBP1, RUNX2, SLC28A1, ULK1, MAPK8IP1, G6PC2, CTPS1, IRGM, SLC47A2, BRD2, PRKACB, UCHL1, SIRT2, RUNX3, SEC61A1, MERTK, DNM2, SLC22A8, PRKACA, GAD2, ALPG,
NFATC2, FER, ADRB2, DUSP1, CD101, DLL4, TBL1X, SMARCA4, PRKACG, KDM6A, GSR, IL1R2, MAPK14, TXK, NR4A1, CD99L2, FCN2, SLC22A16, IL12RB2, RDX, EZR, APOM, ENPEP, TOX, VKORC1,
CES1, RICTOR, DKKL1, KRT18, HRK, KIF5B, BLOC1S6, MMUT, CYP1A1, EVPL, CFTR, P2RX7, RHD, GP2, SOS1, GFAP, BBC3, C1R, CRKL, TJP1, KAT2A, IL17C, BATF, CLEC4D, KIR3DL2,
GYPC, CTRB1, PRKCB, AFDN, CDKN3, CCK, OCA2, DLL3, GP9, MMP1, HCST, HNF4A, TMPRSS4, RAD51D, APOA1, PDE4A, CTRB2, DEFB1, SLAMF6, HPGDS, FANCL, IL32, CSNK1A1, IL37, NCKAP1L,
CD93, SLC22A1, HPS4, MYBPH, ATG16L1, IL17RC, TRIM33, CASP7, RPS24, FPR2, MPP3, BGLAP, IGFBP3, HRH4, GDF15, DUSP5, TAL1, IL26, CDC25C, POU5F1, BCORL1, BCL11A, ALPL, MEIS1, TICAM1,
IKZF2, FOLR3, CFL1, EFL1, CXCL6, ACKR4, TGFB2, HSH2D, BIRC2, PIGW, FANCB, HRH1, SLX4, PTPRN, BRD3, POLE, PBX1, SLC44A4, JAG1, AGL, KRT20, CCL13, PTGS1, TPP2, ITGB7,
FCER2, HDAC7, SLCO1A2, ZNF341, RPS6KB2, LDLR, EDNRA, CCL1, BMX, FIP1L1, SOD1, MAGEA1, IFNW1, ADAR, RETN, WRAP53, IRS1, ERCC6, FOXM1, NFE2, SQSTM1, PREB, HOXD13, DNASE1, GZMH,
FBL, RPS17, SLC35C1, GIMAP8, AKT2, HTRA2, NECTIN2, SLC30A10, TGM2, PPARGC1A, CES2, FANCI, GADD45A, SOD2, HDAC4, ETS1, ARPC1B, MASP1, CDH17, ANXA2, CFL2, SLC22A2, LAMP2, ABCC3, CCL18,
MAPK8IP2, ERCC6L2, AURKC, S100A9, ADGRG6, ADAM10, COMMD3-BMI1, ABCC5, CTSD, CCL24, BMI1, MZB1, MS4A2, LDHA, SNAI1, LMNA, BMP2K, INPP5D, ACHE, RFX5, PRAME, ATP7B, LILRB4, C1QA, HDAC10,
PSMB11, SLC6A19, MAPT, CNDP2, ASS1, RPS10, HDAC8, AOX1, WASL, GGH, PRKCD, KLRF1, GLI1, SPDL1, ISG20, CHD7, CCR8, RETNLB, GPNMB, XCR1, SETD2, TIFAB, PTGDR2, PRKCA, BATF3,
ZNF77, BAK1, H4C6, KLF1, ULBP1, TNFSF8, PYCARD, MAS1L, KLF4, TNFSF14, A2M, NAT2, FBXW7, P2RY1, BRDT, NPPA, GIMAP6, SLC46A1, ESR2, IL24, FANCE, DIAPH1, CLU, RTN4IP1, DOT1L,
CLDN1, S100B, VDAC1, HLA-DPB1, TNNT2, APOL1, SLC5A2, DEFB103A, GPX4, CCL23, SLC28A2, USP18, MKI67, MOCOS, CMA1, LY9, FANCM, RECQL4, HPS3, UBAC1, NES, ERN1, NBN, C5AR2, NTRK2,
MMAA, GRP, VTN, KRT19, TCN2, FANCF, CCR10, BLOC1S3, H4C7, CLEC4G, GP6, HSP90B1, BIK, CFB, HSPA1B, BARD1, ART1, TTC4, OLR1, MUSK, GDNF, IL27RA, SASH3, MAP3K14, CAMLG,
TMC6, ATG12, NUP214, SLC6A20, PARG, LTB4R, AFF1, TOR1A, SIRT3, SRGN, HFE, SLC29A2, TYRO3, ACTA1, VTCN1, HBD, AKR1C3, RAB11B, TCIRG1, MAP1LC3B, CDK5, GPC3, F2R, PPARA, OASL,
ROR1, FYB1, SPECC1, SP7, SLC30A8, HCLS1, ATP6AP1, NQO2, ATF6, CTC1, GAST, ATIC, CLTA, IGBP1, SH2D1B, HPS6, CCL3L1, PRMT5, GSTA1, CUX1, AGO2, SSX2, GHRL, TSR2, TRIM25,
CDC25A, GLS2, TUBB, PIK3R2, FABP2, CPLANE1, CFH, EEF1A1, PTPN2, ACR, GMPS, LRP1, SERPINF2, TNFAIP6, GZMM, CCDC6, IL13RA1, CASP4, NANOG, PARN, PPP6R3, RNF31, BMP4, ALCAM, PIM2,
RBCK1, SDHB, EIF2S1, FGF1, TLR10, PRB2, ADGRE2, PLAUR, CSNK1E, MAGEA4, ID3, RRM2, PPP1CB, TOMM70, NKX2-1, CD72, BCL11B, MAD2L2, TK1, NRG1, RBBP8, CIDEB, CSK, APOB, RNASE3,
TGFBR1, CDH2, IFITM2, FPGS, PTPN6, SIGLEC9, FGFR4, ULBP2, MUC16, SLC11A1, IL1RAP, TANK, HLA-DPA1, TNFSF13, LEPR, BMF, CRYZ, HPS5, SRP68, XAF1, IFI16, SLC5A5, GLIS2, MAPK11, MRTFA,
PTCH1, TPX2, F9, GLS, ATG3, ITGA1, PTHLH, ZNF740, FCAR, CENPV, EEF2, DEFB4B, ZFPM1, CSF2RB, CLEC11A, PGM1, ALDH1A1, GRK2, CD248, TIMP2, CUBN, CARD14, SHC1, NECTIN1, RPP30,
NKRF, POLD1, DKK1, REG3A, LY6E, RNASEH2B, LRP4, CYP1B1, WASF2, PDLIM7, CD96, DEFA4, NTSR1, DAXX, HAS2, CCNT1, GBP1, PIKFYVE, PAX1, MUC5B, SLPI, DUOX1, BANF1, KMT2C, IL38,
SMAD9, SMARCB1, PAXX, PLA2R1, RFXAP, VIP, FGR, DROSHA, CCN2, RAB5A, TWIST1, RPS6KA1, TTN, GAS6, RIPK2, MST1R, ADK, PARP9, FCER1A, SNCA, GFM1, CHI3L1, EXOSC10, PNLIP, RAD21,
TRAF1, LILRB2, FERMT3, MORC3, SMARCD2, SIRT7, BOK, CLEC1B, IL33R, FXN, SOX11, IRF2, ATF3, AP3D1, ALDH7A1, MDC1, RASA1, MLLT10, SERAC1, POLE2, MPEG1, APCS, TMPRSS11D, MAP1A, ZBTB7B,
ACO1, VSIR, CNOT11, DDIT3, PLA2G2A, DLL1, HSPB1, RNASEH2C, LSM2, FGA, NEDD8, TBP, GOLPH3, MRE11, BCL2L10, ABL2, SLC39A14, PACSIN2, STMN1, FOXP1, AKT3, APOBEC3G, SERPINB1, CLDN7, NOG,
RBM8A, MAPK13, PSCA, C1QB, IL18RAP, NOTCH3, CD200R1, SUCO, SLC30A1, CLDN5, KCNA3, CIB1, NPY, VPREB1, ZNF274, ERCC4, TRAT1, DPP9, CLTRN, MEN1, TSPO, CXCL17, GC, NFKBIE, EREG,
RTN4R, DDX3X, NIPAL3, RASA4, FOXJ1, MAPK12, WRN, SMO, LCLAT1, AGK, GOT2, SPIB, BRIP1, MLLT1, KIR2DL4, EHMT2, CPA3, EDNRB, IL36RN, TRPV1, ATP11C, IL36R, HBE1, COL17A1, CCL26,
ALOX5, NPTXR, EEF1A2, TCN1, MICA, OXT, MYH9, ENO1, NCOA4, THEMIS, RHEB, RCOR1, PROK2, DUOX2, RGMA, SUZ12, MCAM, HSPB2, LCP1, CD84, DTNBP1, NR3C2, CD2BP2, APEX1, NBAS,
CCNH, RASSF1, ULBP3, DEFA1B, ZEB1, PTCRA, GSDMA, NIPAL2, POU2AF1, ESCO1, RPL26, RAD51B, LDHC, CDR2, IRAK2, PTK7, CDX2, RB1CC1, PCSK9, IRF2BP2, TNFSF18, CDKN2C, AKT1S1, SLC11A2, FEN1,
CBR3, IL5RA, NCR3LG1, WNT5A, ANK1, JCHAIN, TRAF2, NFATC3, GABARAPL2, ESCO2, HLA-DRB5, TGFB3, NPC1, SERPINA3, SPTLC2, CCNG1, MAPKAPK2, TAMM41, SLC1A5, SRSF1, ZC3H12A, FOXO4, PGK1, CPB2, SPTLC3,
CLEC9A, MMP7, HNF1A, HERC5, EGR2, SGK1, CTCF, TNFSF15, MTRR, MLST8, PTAFR, PSMB10, VCL, PTGER4, OAT, EPRS1, ZUP1, EMB, TET1, SLC39A10, RPS29, LAIR1, CNTNAP2, DYNC1I2, CERK,
FTH1, TUBB3, ARNT, STX19, FCRL4, YAP1, FHL2, PLK3, NR0B2, MARCO, F10, CDC45, PDE6B, UNG, TPI1, ABCA1, BDKRB1, SLC2A4, CTSK, PPIF, PHGDH, ENOSF1, CEACAM6, RORA, S100A8,
PDPK1, ITGAD, NIPAL1, ARAF, PIK3R3, FOXI3, MUC5AC, PIK3R5, CYP27B1, SSTR5, MAG, TRIM32, CTTN, EXO1, KDM6B, SIGLEC10, ATRIP, DEK, CASP2, DSG1, FUS, LGI1, PLK2, COL1A1, TOPBP1,
BCL3, ABCB11, SAA4, HSPA8, TNFRSF11A, SPTLC1, CASP6, ENPP3, LMNB1, PDGFA, SEPSECS, SLC31A1, SLC7A7, MMP12, YIPF2, ODC1, TRIM5, CUL4A, SMARCA2, F11R, BNIP3, GABARAPL1, NLRP12, CENPE, TAB2,
SMAD7, ALDH18A1, CYP4F2, TH, ABCB7, MSR1, POLA1, H1-0, IL34, KLKB1, NCOR1, PTN, PINK1, ITPKC, RNF168, KAT6A, H2BC15, SDHA, TCF4, LRTOMT, GNAQ, SEPTIN3, TREX1, CPA4, PPIB,
NAPSA, MGAM, GNA13, HCAR2, CEBPD, NGFR, RPL31, PLA2G10, ABCE1, PDE5A, ACO2, DAPK1, LPL, PAXIP1, DST, NOX4, NCK1, B3GALNT1, LIG3, RPS15, TDP1, CDC7, OGA, NOTCH4, ALAS2,
HMGA2, ACKR3, NT5C2, TNKS, CENPB, PTS, PTK2B, S100A4, DCTD, LPIN2, OPRM1, TP63, GP1BB, SLC19A2, ZNF569, SFTPC, SOS2, SRPRA, FEZF2, MMADHC, RRAD, GJA1, NUCLEOLIN, MTHFD1, IGFBP2,
MMACHC, FAM3B, LPO, DPYS, LYVE1, DHX8, MAP3K7, EFNA5, SLC22A12, SAG, CNTF, S100A1, FHDC1, HOXB4, BUB1B, SLC39A8, SOCS2, KPNA1, TPM3, ADORA3, FBXL4, PSIP1, LZTFL1, MYOG, DAG1,
DYNLL1, SKP2, GPR17, CYLD, SIGLEC8, CD300A, EPHX1, DDIT4, HPX, ABCG1, DHDH, ID2, BIN1, SPINK5, PRKCQ, HLA-DMA, RASSF5, PON1, JAG2, NF2, VASP, SLC31A2, PML, DNASE1L3, TALDO1,
ENDOU, TFAM, RPS6KA3, TACC3, PSMD5, AGFG1, TFR2, POLB, DEF6, OLFM4, COX8A, POLG, GUCY2C, FLG, CANX, PIGR, SLC10A1, REG1A, KRT8, NFIL3, FAT1, SULT2A1, PLK4, TRAF3IP2, CDKN2D,
DBT, REG3G, AHCY, FLG2, HOXB8, UGCG, GGT1, SI, GH1, RHAG, SLC22A7, CDKN1C, RNASE2, SP1, CTTNBP2, CSH2, TNK2, TREM2, POLR2A, DRD3, MMP14, SRP19, IGFBP1, RBFOX3, RARG,
BAD, PTPMT1, ETS2, SLC34A2, IL17B, MAP3K5, SLC39A7, HBA2, BID, MAFB, MAGED4, AMPH, PDGFC, AMH, STK3, FABP4, PNMA2, HTR2B, MAP2K7, RBPJ, CD82, WHAMM, ATG13, PLA2G4A, GIMAP7,
SDHC, NLRC5, ATAD1, LMBRD1, DDB1, TFEB, ABCC10, FTO, LILRA4, ERF, XPR1, SNAI2, PFKFB3, XPA, SLC5A10, IL22RA1, SLC6A3, LDHAL6B, EPX, MSTN, NR1I3, C1QC, CYB5R3, SLC22A6, CA2,
GIMAP2, LGR5, STIL, SLC2A3, HOXA10, SIRT4, HBA1, TXNDC9, IMMT, NT5C3A, MAGED4B, APLP1, YY1, AKR1C1, RPS6KA2, RCHY1, GLI2, ERCC3, ZC3HAV1, TUBB1, MAP1S, GH2, COX4I1, TRIP10, H2BC5,
PXN, DUSP12, HSPA1A, PTPN1, SMC3, CCL14, SCIN, CAMK4, CS, GATA4, MRPS7, CPB1, CD300E, DOCK1, CLEC5A, HABP2, LIPA
